Phenotype: abnormal X-Y chromosome synaptonemal complex assembly during male meiosis
Species: Mus musculus
Database: Mouse Genome Informatics, Mammalian Phenotype annotations of single-gene genotypes
Description: an anomaly in the process in which forms the structure that holds the X and Y chomosomes together during prophase I of male meiosis and results in exchange of X and Y chromatin during prophase I, or results in exchange of X and Y chromatin outside the chromatin associated with the pseudoautosomal region
Identifier: MP:0011752
Parent terms: is a abnormal male meiosis

Genes whose perturbation gives this phenotype (1):
- Fbxo47 (F-box protein 47): Fbxo47<em1Keish>/Fbxo47<em1Keish> PMID:35310947
